Organism: Homo sapiens
Source: Probes & Drugs

Targets (8):
- CA1 (carbonic anhydrase 1): biochemical pActivity 6.26
- CA12 (carbonic anhydrase 12): biochemical pActivity 6.71
- CA2 (carbonic anhydrase 2): biochemical pActivity 7.39
- CA4 (carbonic anhydrase 4): biochemical pActivity 6.93
- CA5A (carbonic anhydrase 5A): biochemical pActivity 8.02
- CA5B (carbonic anhydrase 5B): biochemical pActivity 8.06
- CA7 (carbonic anhydrase 7): biochemical pActivity 7.5
- MAOB (monoamine oxidase B): cellular pActivity 8.15

Compound: CA/MAO-B-IN-1
